Gene set: URB1
Species: Saccharomyces cerevisiae
Database: YeastEnrichr library PPI Hubs BioGRID 2018
Set type: interaction partners of the named gene

Genes (96):
- CBC2 (nuclear cap-binding protein subunit CBC2)
- CBF5 (pseudouridine synthase CBF5)
- CDC48 (AAA family ATPase CDC48)
- CIC1 (Cic1p)
- CRM1 (exportin CRM1)
- DBP3 (RNA-dependent ATPase DBP3)
- DBP6 (putative ATP-dependent RNA helicase DBP6)
- DBP7 (putative ATP-dependent RNA helicase)
- DBP9 (ATP-dependent DNA/RNA helicase)
- DHH1 (DExD/H-box ATP-dependent RNA helicase DHH1)
- DIA2 (DNA-binding SCF ubiquitin ligase subunit DIA2)
- DRS1 (putative ATP-dependent RNA helicase)
- EBP2 (Ebp2p)
- EFT1 (elongation factor 2)
- ENP2 (ribosome biosynthesis protein ENP2)
- ERB1 (ribosome biogenesis protein ERB1)
- EST1 (Est1p)
- FPR3 (peptidylprolyl isomerase FPR3)
- GAR1 (H/ACA snoRNP pseudouridylase subunit GAR1)
- HAS1 (ATP-dependent RNA helicase HAS1)
- HEK2 (Hek2p)
- HHT1 (histone H3)
- HHT2 (histone H3)
- HSP104 (chaperone ATPase HSP104)
- HTA2 (histone H2A)
- ISW1 (chromatin-remodeling ATPase ISW1)
- KRE33 (ribosome biosynthesis protein KRE33)
- KRI1 (Kri1p)
- MAK16 (ribosome biosynthesis protein MAK16)
- MAK21 (RNA-binding ribosome biosynthesis protein MAK21)
- MAK5 (ATP-dependent RNA helicase)
- MIC60 (Mic60p)
- MRT4 (ribosome assembly factor MRT4)
- NHP2 (snoRNA-binding protein NHP2)
- NIP7 (ribosome biosynthesis protein NIP7)
- NOC2 (mRNA-binding ribosome synthesis protein NOC2)
- NOC4 (ribosome biosynthesis protein NOC4)
- NOP1 (rRNA methyltransferase NOP1)
- NOP15 (rRNA-binding ribosome biosynthesis protein NOP15)
- NOP2 (rRNA (cytosine-C5-)-methyltransferase NOP2)
- NOP4 (mRNA-binding ribosome biosynthesis protein NOP4)
- NOP56 (snoRNP complex protein NOP56)
- NOP58 (RNA-processing protein NOP58)
- NOP6 (Nop6p)
- NOP7 (mRNA-binding ribosome synthesis protein NOP7)
- NOP8 (Nop8p)
- NPA3 (GTPase NPA3)
- NSP1 (FG-nucleoporin NSP1)
- NSR1 (Nsr1p)
- NUG1 (RNA-binding GTPase NUG1)
- NUP2 (nucleoporin NUP2)
- PAB1 (polyadenylate-binding protein)
- PRP43 (DEAH-box ATP-dependent RNA helicase PRP43)
- PUF6 (Puf6p)
- PUP2 (proteasome core particle subunit alpha 5)
- PXR1 (telomerase inhibitor)
- RIO2 (protein kinase RIO2)
- RLP7 (Rlp7p)
- RPC82 (DNA-directed RNA polymerase III subunit C82)
- RPL10 (60S ribosomal protein uL16 RPL10)
- RPL16A (60S ribosomal protein uL13 RPL16A)
- RPL25 (60S ribosomal protein uL23 RPL25)
- RPL27A (60S ribosomal protein eL27 RPL27A)
- RPL28 (60S ribosomal protein uL15 RPL28)
- RPL3 (60S ribosomal protein uL3 RPL3)
- RPL30 (60S ribosomal protein eL30 RPL30)
- RPL32 (60S ribosomal protein eL32 RPL32)
- RPL5 (60S ribosomal protein uL18 RPL5)
- RPN1 (proteasome regulatory particle base subunit RPN1)
- RPP0 (60S ribosomal protein uL10 RPP0)
- RPS13 (40S ribosomal protein uS15 RPS13)
- RPS2 (40S ribosomal protein uS5 RPS2)
- RPS20 (40S ribosomal protein uS10 RPS20)
- RPS22A (40S ribosomal protein uS8 RPS22A)
- RPS3 (40S ribosomal protein uS3 RPS3)
- RRP1 (Rrp1p)
- RRP17 (rRNA-processing protein RRP17)
- RRP5 (Rrp5p)
- RSA3 (Rsa3p)
- RVB2 (RuvB family ATP-dependent DNA helicase reptin)
- SBP1 (Sbp1p)
- SIS1 (type II HSP40 co-chaperone SIS1)
- SPB1 (27S pre-rRNA (guanosine2922-2'-O)-methyltransferase)
- SRO9 (Sro9p)
- SSA1 (Hsp70 family ATPase SSA1)
- SSB1 (Hsp70 family ATPase SSB1)
- SSF1 (rRNA-binding ribosome biosynthesis protein)
- SUI3 (translation initiation factor eIF2 subunit beta)
- TEF1 (translation elongation factor EF-1 alpha)
- UBP3 (mRNA-binding ubiquitin-specific protease UBP3)
- ULP2 (SUMO protease ULP2)
- URB1 (Urb1p)
- URB2 (ribosome biogenesis protein URB2)
- UTP9 (Utp9p)
- VAM6 (Vam6p)
- YEF3 (translation elongation factor EF-3)
